Set: HPV Entry into the Keratinocyte
Species: Homo sapiens
Database: Enrichr library Elsevier Pathway Collection
Set type: genes taking part in a curated pathway
Resource: http://www.transgene.ru/disease-pathways/

Genes (10):
HPV16-L1, TNPO1, KPNA2, SDC1, HPV16-L2, IPO5, FURIN, NUP153, KPNB1, ITGA6
